Organism: Mus musculus
Source: Enrichr library MGI Mammalian Phenotype 2017
Set type: genes associated with a phenotype

Genes (10):
Foxp3, Pip4k2c, Zfp35, Ppia, Il4ra, Nlrp3, Il27ra, Irf1, Mta2, Hexb

Set: MP:0008602 increased circulating interleukin-4 level
